# uvbinduced

Organism: Homo sapiens
Source: Harmonizome dataset GeneRIF Biological Term Annotations
Set type: biological term
Association: gene-biological term associations from literature-supported statements describing functions of genes
Measurement: association by literature curation

Genes (77):
CEBPA, LTB4R2, HGF, RHOA, BCL2L11, DSG1, TRIM32, POMC, MMP3, MAPK8, ING1, MSH2, IGF1R, PRKDC, PRDX1, PIAS4, BCL2L1, MIR340, TGFB1, MMP1, CXCL5, SPHK1, GADD45A, ATP2B1, PARK7,
GNGT1, MIR101-1, MIR101-2, AIFM1, NOS1, TP53, MAPK8IP3, JUN, BAD, PTEN, CDKN1A, EGFR, AQP3, CCN1, IL18, NFKB1, BNIP3, KLK11, GNB1, MFAP4, EZH2, MAPK14, PBK, CASP3, MAPKAP1,
EDN1, HBEGF, IL1B, AKT1, RPS6KA5, IL1A, SELENOH, COP1, CCL2, CSTA, NANOS2, IL6, WWOX, SDC2, NRF1, RHOB, MMP9, PTGS2, ROCK1, HSPB1, FAS, MC1R, FYN, PMAIP1, CXCL8,
IDH1, FOS
